# cerebrospinal fluid secretion

Organism: Canis lupus familiaris
Source: Gene Ontology annotations
Aspect: biological process
Evidence codes: IEA electronic annotation

The regulated release of cerebrospinal fluid (CSF) from the choroid plexus of the lateral, third and fourth ventricles. The cerebrospinal fluid is a clear liquid that located within the ventricles, spinal canal, and subarachnoid spaces.

Genes annotated directly (1):
- AQP1 (aquaporin 1): involved in, IEA

Identifier: GO:0033326
Synonyms: CSF secretion
Parent terms: is a body fluid secretion; is a secretion by tissue
